# NONMMUG016738

Organism: Mus musculus
Source: miEAA, NPInter mature

microRNAs (13):
mmu-miR-205-5p, mmu-miR-295-3p, mmu-miR-302b-3p, mmu-miR-30a-5p, mmu-miR-30b-5p, mmu-miR-30c-5p, mmu-miR-30d-5p, mmu-miR-30e-5p, mmu-miR-362-5p, mmu-miR-379-5p, mmu-miR-384-3p, mmu-miR-411-3p, mmu-miR-500-3p
